positive regulation of glial cell apoptotic process
Mus musculus, Gene Ontology annotations

Any process that activates or increases the frequency, rate, or extent of glial cell apoptotic process.

Identifier: GO:0034352
Synonyms: up regulation of glial cell apoptosis; up-regulation of glial cell apoptosis; upregulation of glial cell apoptosis
Parent terms: is a regulation of glial cell apoptotic process; is a positive regulation of apoptotic process
Regulates: positively regulates glial cell apoptotic process
Child terms with annotated genes: positive regulation of oligodendrocyte apoptotic process (2)
Aspect: biological process
Evidence codes: IEA electronic annotation; ISO sequence orthology

Genes annotated directly (3):
- Cdk5 (cyclin dependent kinase 5): involved in, ISO
- Mapk8 (mitogen-activated protein kinase 8): involved in, ISO
- Ptger2 (prostaglandin E receptor 2 (subtype EP2)): involved in, ISO; IEA

Further genes annotated to more specific terms (2):
Akap12, Cers6
